# perinuclear region of cytoplasm

Organism: Schizosaccharomyces pombe
Source: Gene Ontology annotations
Aspect: cellular component
Evidence codes: IBA biological aspect of ancestor; IDA direct assay; IEA electronic annotation

Cytoplasm situated near, or occurring around, the nucleus.

Genes annotated directly (6):
- act1 (actin): is active in, IDA (existence overlaps meiosis II cell cycle phase) PMID:9490631
- bsd1 (heavy metal ion homeostasis protein): is active in, IBA
- hsp90 (Hsp90 chaperone): is active in, IBA
- msi2 (cleavage factor complex subunit): is active in, IBA
- rna1 (GTPase-activating protein Rna1): is active in, IBA | located in, IEA
- tor2 (TORC1 serine/threonine protein kinase Tor2): is active in, IDA (existence overlaps cellular response to nitrogen starvation) PMID:18076573

Genes annotated directly: located in, IEA (5):
- cbc1 (nuclear cap-binding complex large subunit)
- exo2 (exonuclease II Exo2)
- tif471 (translation initiation factor eIF4G)
- cbc2 (nuclear cap-binding complex large subunit)
- npl4 (ubiquitin ligase complex subunit Npl4)

Further genes annotated to more specific terms (22):
- plh1 (phospholipid--diacylglycerol acyltransferase Plh1)
- erg11 (sterol 14-demethylase)
- ice2 (family protein ICE2)
- ltc1 (sterol transfer protein Ltc1)
- are1 (acyl-coA-sterol acyltransferase Are1)
- nhe1 (plasma membrane/prospore membrane sodium ion/proton antiporter Nhe1/Sod2)
- ptp4 (phosphatidate cytidylyltransferase Ptp4)
- brr6 (nuclear envelope protein Brr6/Brl1)
- osh2 (sterol transfer protein Osh2)
- ost4 (oligosaccharyltransferase subunit Ost4)
- pom34 (nucleoporin Pom34)
- dga1 (diacylglycerol O-acyltransferase Dga1)
- yps1 (yapsin Yps1)
- bip1 (ER heat shock protein BiP)
- osh3 (sterol transfer protein Osh3)
- ole1 (acyl-coA desaturase)
- csi2 (protein Csi2)
- ypf1 (aspartic endopeptidase Ypf1)
- apq12 (nuclear membrane organization protein Apq12)
- are2 (acyl-coA-sterol acyltransferase Are2)
- cho2 (phosphatidylethanolamine N-methyltransferase Cho2)
- msy1 (MS ion channel protein 1)

Identifier: GO:0048471
Parent terms: is a cellular anatomical structure; part of cytoplasm
Child terms with annotated genes: perinuclear endoplasmic reticulum (22)
